negative regulation of telomeric D-loop disassembly
Homo sapiens, miEAA, miRPathDB GO Biological process mature

microRNAs (3):
- hsa-miR-3120-5p
- hsa-miR-3664-5p
- hsa-miR-6888-3p
